# regulation of polarized epithelial cell differentiation

Organism: Danio rerio
Source: Gene Ontology annotations
Aspect: biological process
Evidence codes: IMP mutant phenotype

Any process that modulates the frequency, rate or extent of polarized epithelial cell differentiation.

Genes annotated directly (1):
- myh11a (myosin, heavy chain 11a, smooth muscle): acts upstream of or within, IMP PMID:15866162

Identifier: GO:0030860
Parent terms: is a regulation of epithelial cell differentiation; is a regulation of animal organ morphogenesis
Regulates: regulates polarized epithelial cell differentiation
